Organism: Homo sapiens
Source: LncTarD

Positively regulated targets (7):
- C2orf92 (chromosome 2 open reading frame 92): Breast cancer, interact with protein, PTEN/AKT signaling pathway(+);apoptosis process(+);cell proliferation(-); PMID 30867411
- LOC401317: Nasopharynx carcinoma, transcriptional regulation, cell cycle(-);apoptosis process(+); PMID 25422887
- PGM5-AS1 (PGM5 antisense RNA 1): Oesophageal squamous cell carcinoma, transcriptional regulation, cell proliferation(+);cell migration(+);cell invasion(+);tumor growth(+); PMID 31185143
- TP53COR1 (tumor protein p53 pathway corepressor 1): Head and neck squamous cell carcinoma, interact with protein, cancer progression(-); PMID 30857539
- TUG1 (taurine up-regulated 1): Non-small cell lung cancer, transcriptional regulation, cell proliferation(-); PMID 24853421
- TUSC7 (tumor suppressor candidate 7): Gastric cancer, transcriptional regulation, cell growth(-); PMID 25765901
- uc061hsf.1: Esophagus squamous cell carcinoma, transcriptional regulation, cell proliferation(+);cell metastasis(+); PMID 31743955

Negatively regulated targets (6):
- PVT1 (Pvt1 oncogene): Hepatocellular carcinoma, transcriptional regulation, cell proliferation(+);cell invasion(+); PMID 31677796
- PRECSIT (p53 regulated carcinoma associated Stat3 activating long intergenic non-protein coding transcript): Cutaneous squamous carcinoma, cancer progression(+);STAT3 signaling pathway(+); PMID 31837949
- DBH-AS1 (DBH antisense RNA 1): Hepatocellular carcinoma, cell proliferation(+);cell survival(+);MAPK signaling pathway(+); PMID 26393879
- HOTAIR (HOX transcript antisense RNA): Non-small cell lung cancer, transcriptional regulation, cell invasion(+); PMID 27695348
- LINC01419 (long independently transcribed non-coding RNA 1419): Hepatocellular carcinoma, transcriptional regulation, HR repair(-); PMID 31486214
- ACTG1P25 (actin gamma 1 pseudogene 25): Esophagus squamous cell carcinoma, transcriptional regulation, cell proliferation(+);glycolysis(+);cancer progression(-); PMID 32198345

Targets, other relation (1):
- MALAT1 (metastasis associated lung adenocarcinoma transcript 1): Glioblastoma, interact with protein, cancer progression(+);chemoresistance(+); PMID 30940658

Regulator (lncRNA or gene): TP53 (tumor protein p53)
